microRNA set: angiotensin-activated signaling pathway involved in heart process (GO:0086098)
Species: Homo sapiens
Database: miEAA, GO Annotations indirect mature

microRNAs (64):
hsa-miR-103a-3p hsa-miR-106a-5p hsa-miR-106b-5p hsa-miR-107 hsa-miR-1238-3p hsa-miR-124-3p hsa-miR-1261 hsa-miR-135a-5p hsa-miR-17-5p hsa-miR-1911-3p hsa-miR-192-5p hsa-miR-194-5p hsa-miR-199a-5p hsa-miR-203a-3p hsa-miR-205-5p hsa-miR-208a-5p hsa-miR-208b-5p hsa-miR-20a-5p hsa-miR-20b-5p hsa-miR-23b-3p hsa-miR-26b-5p hsa-miR-31-5p hsa-miR-3140-3p hsa-miR-3201 hsa-miR-338-5p
hsa-miR-33a-5p hsa-miR-33b-5p hsa-miR-34a-5p hsa-miR-34b-5p hsa-miR-34c-5p hsa-miR-3609 hsa-miR-3973 hsa-miR-4277 hsa-miR-4463 hsa-miR-4468 hsa-miR-4514 hsa-miR-4517 hsa-miR-4645-5p hsa-miR-4673 hsa-miR-4691-5p hsa-miR-4692 hsa-miR-4722-5p hsa-miR-4791 hsa-miR-4796-3p hsa-miR-5004-3p hsa-miR-5193 hsa-miR-519d-3p hsa-miR-520g-3p hsa-miR-520h hsa-miR-526b-3p
hsa-miR-548ah-5p hsa-miR-556-5p hsa-miR-584-3p hsa-miR-6165 hsa-miR-627-3p hsa-miR-660-3p hsa-miR-670-3p hsa-miR-6749-3p hsa-miR-6753-5p hsa-miR-6792-3p hsa-miR-7-5p hsa-miR-766-5p hsa-miR-873-5p hsa-miR-93-5p
